Activated NTRK3 signals through PLCG1
Homo sapiens, miEAA, miRPathDB Reactome mature

microRNAs (1):
- hsa-miR-200c-3p
